# rno04666 Fc gamma R mediated phagocytosis

Organism: Rattus norvegicus
Source: miEAA, miRWalk Pathways mature

microRNAs (4):
rno-miR-384-5p, rno-miR-290, rno-miR-134-5p, rno-miR-140-3p
